regulation of synaptic vesicle transport
Mus musculus, Gene Ontology annotations

Any process that modulates the frequency, rate or extent of synaptic vesicle transport.

Identifier: GO:1902803
Parent terms: is a regulation of cellular process; is a regulation of transport
Regulates: regulates synaptic vesicle transport
Child terms with annotated genes: negative regulation of synaptic vesicle transport (1); positive regulation of synaptic vesicle transport (2); regulation of anterograde synaptic vesicle transport (3)
Aspect: biological process
Evidence codes: IMP mutant phenotype; ISO sequence orthology

Genes annotated directly (2):
- Lrrk2 (leucine-rich repeat kinase 2): involved in, IMP (occurs in terminal bouton; occurs in cerebral cortex neuron) PMID:21307259
- Picalm (phosphatidylinositol binding clathrin assembly protein): involved in, ISO

Further genes annotated to more specific terms (3):
- Borcs5 (BLOC-1 related complex subunit 5)
- Cnih2 (cornichon family AMPA receptor auxiliary protein 2)
- Map2 (microtubule-associated protein 2)
